# positive regulation of growth plate cartilage chondrocyte proliferation

Organism: Mus musculus
Source: Gene Ontology annotations
Aspect: biological process
Evidence codes: IEA electronic annotation; ISO sequence orthology

Any process that increases the rate, frequency, or extent of the multiplication or reproduction of chondrocytes in a growing endochondral bone, resulting in the expansion of a cell population.

Genes annotated directly (1):
- Por (cytochrome p450 oxidoreductase): involved in, ISO; IEA

Identifier: GO:0061913
Parent terms: is a regulation of growth plate cartilage chondrocyte proliferation; is a positive regulation of cell population proliferation
Regulates: positively regulates growth plate cartilage chondrocyte proliferation
